Organism: Homo sapiens
Source: MSigDB 2026.2.Hs, GO biological process

Members (9):
DRD1 GNAS GNB1 GNAL GNG2 ADCY6 PTGER1 DRD3 DRD5

Set: GOBP_ADENYLATE_CYCLASE_ACTIVATING_DOPAMINE_RECEPTOR_SIGNALING_PATHWAY
adenylate cyclase-activating dopamine receptor signaling pathway
Exact source: GO:0007191
